Organism: Homo sapiens
Source: Harmonizome dataset TISSUES Text-mining Tissue Protein Expression Evidence Scores
Set type: tissue
Association: protein-tissue associations from automated text-mining of biomedical literature
Measurement: association by text-mining

Genes (1644):
GUSB, SKAP2, LSM4, TARS1, MGAM, PPAN, AGPS, PPP1R17, PCK2, PCK1, GLUL, MYB, ALG11, CBS, ATN1, LARS1, EFS, ASNS, CPQ, WDR53, UGP2, MTHFD1L, DNAH8, ATP8A1, MANBA,
UGDH, EPGN, INF2, COL18A1, RDH11, MLST8, IGSF9, TAP1, SLC26A2, WFDC13, IRF6, HLA-DRA, COMT, GLDC, RPS19, MATK, MTSS1, CDK5R1, POC1A, MDH1, GCM2, NPEPPS, ASL, CAT, SOD2,
UBAC1, SLC15A4, NACAD, DBH, LOX, PAOX, ADH5, CASK, IDH2, ECD, MS4A2, ZBTB25, SLC5A4, SLC6A16, GLUD1, CUTC, KLK15, SLC10A3, DICER1, POLR2A, SLC71A2, CWC15, ARF4, TYR, DNAJC22,
RBBP9, MACF1, SLC6A9, TREH, PSD2, PPCS, ALB, SECISBP2, HPGDS, GLUD2, SLC6A5, CALM3, MDH2, CALM2, CALM1, C1orf174, POLR3GL, SIX1, CASD1, POLE, RAPGEF5, UXS1, USP9X, AGO1, NHS,
SLC6A18, RHOC, NLRX1, CALR, THUMPD1, LIM2, AQP1, PFKM, TRPC4AP, HGS, SLC6A17, KIR2DL3, HOPX, ZNF174, SS18L1, PI3, MNX1, HK1, SLC6A12, ETFA, MN1, SCP2, POLN, EIF5A, HIVEP2,
PANX3, ACP3, GLRX, EFNA5, SLC6A13, RNASE1, DUSP11, TNPO2, CAD, KIR2DL1, TEF, PAX7, PPME1, ACO1, PEG10, SLC35B4, XYLB, DECR1, CRYZ, KRT6A, CDKN2A, PFN1, BZW1, PFN2, APOE,
CTU2, YJU2B, PLS1, XPR1, YY2, ACO2, TXN, FAM107A, PPA1, MVB12A, OPN1LW, SMOX, OPN1MW2, GNA12, SHMT2, IREB2, OPN1MW, CRYGD, GLE1, CINP, RNASE3, GSTA3, OPRPN, CS, GFER,
CNGB1, GSTA4, GSTA2, ATP12A, NLRC3, ITGA2, ATP4A, GSTA1, ZNF318, RPL9, LGALS4, SLC6A14, TECR, LRP5, SPX, CIRBP, SERPINB1, SIX2, CLMP, HSPA4, RGMB, ASPG, GCDH, ACSM3, PRRC2A,
NME1-NME2, PCBP4, ATAD2, COPB1, HAS1, BAZ2A, RPS3A, FCN3, GAPDH, APLF, SIX6, LAP3, C1D, PNLIP, F2, UGGT1, HSPD1, ATP11A, EEF1A1, PHLPP1, IRX2-DT, SAE1, FAU, INPP1, PRAMEF20,
UBE2D4, ESYT1, SORD, SERPINB3, SLC6A20, TMEM131, PPP1R14A, CTSA, TRIM25, MKRN1, KRT75, GSTM1, SDSL, PIGP, SLC2A5, UBE2E1, GML, KIF22, IFI44L, UBE2T, SLC6A15, GIPC1, SHMT1, ENDOU, DUSP12,
GOLPH3, LST1, EIF5A2, RETNLB, FDPS, NEDD8, MIPEP, PRAMEF12, NETO2, TUB, NME2, OXSM, GIPC2, MYLIP, SIX5, GSDMA, HMGA1, CTSC, BDH2, KLHL27, PRKAR1A, H3C6, TAS1R2, NSUN2, FES,
GALM, CCT2, PTH1R, UBE2E3, ZHX2, MMD, CCT5, KAT6A, PTP4A3, EEF1A1P6, ATAD3C, H3C3, H3C10, SLC35E2B, ALPG, ALPL, CSMD1, PAF1, MUSTN1, ALPP, PPIG, RNASEH2A, PRKACB, SIX4, RB1,
MAPK6, H3C1, PGK1, SLC25A20, EXOC7, CSN1S1, ASB2, SMR3B, LINC00207, OPA3, SLC6A11, STPG1, BMP2, PKLR, MAN2A1, CDH4, HHAT, SND1, LBR, SAMHD1, EXTL3, CCL24, MYCL, ACOT7, BBX,
PRSS12, BCO1, PFN4, BRD1, SLC6A8, IDI1, A4GALT, ACAT2, CTRL, AGK, PCP4, PTBP1, PYGB, ME1, RBMS2, PYGL, SLC6A1, HBD, MAT1A, PYGM, CYP20A1, ACSL1, PKM, FBXO7, RABAC1,
ZBTB17, MNT, TRIM37, PLAC8, TCERG1, UBE2G2, PNMA2, MIB2, DUSP8, ACHE, PHC2, RFK, CEP104, TERF1, ZFYVE1, TP53, GLRX2, RPS16, UBE2L3, MTCH2, UGT8, RLN1, XPNPEP1, FBP1, SMCP,
SLC6A19, NAA15, NUTM1, SPARC, SRC, DAND5, TOM1, ORM2, FDFT1, GOT1L1, ANGPTL7, MPIG6B, SPOCK1, GALP, NSG2, FEZF1, TMEM11, TINF2, NPHS1, SUGP1, SIX3, POLI, G6PD, IDH1, MAFF,
TUBE1, EN2, GSR, INTU, BCHE, SLC25A1, COLQ, GSX1, CLNS1A, DNA2, GSTP1, UBE2A, ZFR, CCDC34, PC, F13B, STAB2, PAPSS1, WDHD1, PTGDR, RECQL4, CHL1, FBLL1, UBE2I, RPS3,
PLCH2, AHR, KHK, SRPX2, SERPINA4, LYST, MAN2C1, SPAG1, CMAS, PHF1, ISYNA1, DFFA, CTSB, GPI, GBA1, MORF4, XPC, GLRA2, MBNL1, BDKRB2, DNTT, UTY, DBI, EFNB1, DCTN2,
HSPA8, WDFY2, AOX1, ZNF347, ENTPD8, HBB, PRODH, STK16, FTL, APCS, RPL32, PRDX6, GLO1, PROS1, TMEM51, CYP1A1, FTH1, GPX5, ALDH18A1, HVCN1, PKP2, MYOD1, MYOG, CPM, MB,
EDN1, PLN, DSG2, NPPA, IGF1, MYEF2, GJA1, TGFB1, RGS2, GATA4, MYH6, AKT1, RYR2, DSC2, TNNT2, IL6, RYR1, TNNI3, MAP2K4, GPX1, MEF2C, GPX4, INS, LMNA, ATP2A2,
CASP3, DMD, SLC8A1, DSP, CAV3, TST, CASQ2, TTN, MEF2A, DNAJB6, PCNA, BAX, CTSD, MYL2, CTF1, PPP1R12A, CASQ1, KCNA5, NPPB, JUP, NOS3, SCN5A, KCNJ2, TPM1, ACE,
ADRB1, KCNQ1, AOC3, ADCY2, HCN4, BMP4, KCNJ11, MYF5, SRF, HMOX1, JUN, GJA5, TBX5, HDAC5, GJC1, EEF2, ODC1, NPR1, NKX2-5, TFAM, MEF2D, ADRB2, PGAM2, KCNE1, JPH2,
LIN9, TNF, ACTC1, SYNRG, NFAT5, MYF6, MTOR, VCL, DAG1, STAT3, IRS1, HCN2, MYBPC3, KCNA4, PPARG, PKP1, PIN1, SCAMP2, FN1, RIPK4, KCNMA1, CDH2, GLB1, INSR, KCNH2,
HDAC4, KCNJ5, CASR, TRDN, RNASET2, MYOCD, CRYAB, CSRP3, ATIC, KCNC1, KCNJ8, EDNRA, CAMK2B, NFATC3, PIK3CA, PLEK, MAPK14, CAMK2G, ACTA1, ANXA5, AGTR1, CAND2, CACNA1S, SPP1, NASP,
SGCD, FOS, HDAC9, ABCC8, ANKRD1, PPARA, GNAQ, MMP2, FXYD1, KNG1, ISL1, IL1B, PRKD1, MSTN, RPS6KB1, SIRT1, GSK3B, MYOM2, PTPA, BNIP3, MUSK, MYD88, SEC13, ARHGDIA, GLG1,
ERBB2, HIF1A, NRG1, FBXO32, ADM, PARVA, MCAT, SLC2A1, ANK2, KCNJ4, S100A1, UTRN, RCAN1, VWF, CASP9, CCN2, QDPR, OBSCN, FGF2, MYLK, KCNE2, ME2, MAPK8, PIK3C2A, CD36,
CAV1, LPL, LDB3, PHF12, RYR3, NR3C2, TRPM4, CAST, MYBPC2, BCL2, BCL2L1, RAC1, PPIF, RAC3, AGT, GRK2, BECN1, NEB, KCNIP2, VEGFA, MESP1, NR1D1, TYRO3, TRPC1, GUCY2C,
DNM2, PPARGC1A, MAPK3, CACNA1C, SOCS3, MYL12B, CASP8, JAK2, MFN2, RAPSN, PDE5A, TRPC3, TRPC6, HAND2, FOXO1, TLR2, UCP3, ITPR3, ATP2A1, ITPR1, UCN, FOXL2, TNNI1, DSC3, NOS2,
REN, FGF1, SOCS2, MAPK7, DES, MYL3, SLC2A4RG, FABP3, MMP9, NPPC, DYSF, PGAM1, ANK1, NOG, ME3, DCD, ADRA1D, NOX4, ADORA1, BPGM, ADCY6, TUBA1A, LEP, KLF10, CACNA1G,
PDE4A, AKAP7, GATA6, DDIT3, KCNJ3, KCNA2, ACTG1, PPP3CB, OGT, GOT2, HRAS, MECOM, CD34, CSN3, SGCA, RGS4, SLC35A2, MAP3K5, PLA2G1B, SYNM, IRX4, ERBB4, GHSR, SCARB2, CALD1,
HCN1, SCN4A, TGFB3, ADRA1A, CABIN1, TGFB2, PARP1, AKAP1, PAX3, AKT2, CNOT1, CREB1, MBTPS1, HSP90AA1, EMD, SCN8A, TRIM72, PSMC6, NFATC4, NOTCH1, SACS, SCARB1, KCNE3, CALCA, HK2,
AURKB, SOX9, SUCLG2, KLF4, ACTB, ASPH, MYPN, ILK, MYH7, SCD, EGR1, CCL2, ICAM1, NRF1, CYP2J2, PPARD, SLN, TBX20, CAPN2, PTEN, PTGS2, SGCG, MYL1, TBX18, CKM,
EIF2AK3, FOXO3, UTS2, SRI, RPIA, MAPK1, TPM2, ZFPM2, ADIPOR1, ITGB1BP2, IGF1R, TMOD1, SMAD2, BMP10, TAGLN, KAT2B, H3-3B, H3-3A, NEBL, FKBP1A, XIRP2, SCN3A, GATA5, NT5E, SCN1B,
NANOG, H3-7, MYOZ1, PDE4D, WNT11, RPS6, CORIN, SLC9A1, DUX4L6, HEY2, SMYD1, DMPK, NFKBIA, MYOT, SMAD4, PTPN1, CACNB2, SDF4, FASLG, TLR4, LRRC10, TMSB4X, ACE2, CCND1, HMGB1,
GAA, RAC2, CFL2, HBA1, CHIA, HBA2, OPA1, SLC6A6, PTPN3, NALF2, CAPN3, HSF1, ATF6, SLC4A4, SYPL2, UBE2C, MLC1, CD44, CACNA1H, PTPN11, ALDH2, RGS3, RAPGEF3, TIMP1, CDK2,
ROCK1, MYOM1, GBE1, MYL12A, CDK9, ADRA1B, EGFR, NAV1, TAC1, DTYMK, NFATC1, NGF, FPGT, NOS1, MAP4, UCN2, DNM1L, PDE3A, NES, BMP7, RBM10, AHNAK, PIK3CG, KCND2, APLNR,
IRS2, CMA1, CTNNBIP1, ROCK1P1, VDR, TSPO, IGF2, DGKZ, KDR, KCNAB1, TBC1D4, ITPR2, ACTN2, HSPB2, KERA, CA2, STK11, INA, CFTR, UCP2, FXN, TRIM55, NPY, EIF4EBP1, HAND1,
PRKAG2, CLCN3, ANGPT1, ANK3, COL1A1, SLC2A4, POPDC2, ULK1, MFN1, AKAP13, CXCL12, KCNMB1, CTSL, ACTN1, HBEGF, ADA, POPDC1, NPR3, GNA11, GHRL, CCND2, TIMP4, CRHR2, ATG7, TBX3,
ADIPOR2, MAPKAPK2, TBC1D1, NBPF8, KCNJ12, ALPK3, RGS5, CDC42, EPOR, FHL2, GDF15, ESR1, STX4, PXN, RHOA, CDK1, CDK4, ANXA7, YY1, RPS6KA5, MIF, SOX2, KCNA1, RBM20, GNA15,
TCAP, HES3, ATG5, TF, SLC27A1, CAVIN4, PAK1, AIFM1, MAP2K3, MIA, TBX6, STAT1, OXTR, CXADR, NR3C1, HSPA1A, GRB2, XIAP, SGCB, TRPC4, DUX4L8, KCND3, CAV2, STIM1, THY1,
HDAC1, IL2, GFAP, PROC, ACACB, MAP1LC3B, YIPF1, HMGCR, RAMP2, DLG1, MYBPC1, SIRT3, PLIN5, THAP5, CDKN1A, UBE2S, TAFAZZIN, TNC, ADO, NTF3, APAF1, CA5B, CARD17P, LAMP2, MMP1,
PPP1CA, RAMP3, EPHX2, SLC10A1, NPC1, EEF2K, TMEM43, CDKN1C, KCNQ5, MAP2K1, MAPT, HRC, PPP3CA, FSTL1, LBX1, PTH, PIK3CB, ADRB3, CTNNA3, BCL2L11, VCAM1, ATP1B4, FKTN, GJA4, PPP2CA,
ECE1, CHRNA1, TRIM63, CALCRL, SP1, KCNE5, TOP1, ENO3, MYL7, NOX1, SSPN, TEAD4, CRP, PURB, TXNIP, GJD3, MYH10, PPP1CB, PABPN1, RGS6, MYRF, ANXA6, GYPA, KCNK2, LEPR,
PROM1, CHRM2, MET, MYH11, HEXIM1, GSN, BIN1, KCNG2, GRK5, INPP5F, DPP4, SPHK1, ARHGEF1, PKD1, NOBOX, CLCN2, MTMR14, CHRNA4, PGF, MYH2, SYNE1, FGFR1, PRKG1, SMYD2, NCAM1,
TRPM7, TJP1, PPP1R1A, KCNE4, CYBA, ANKRD2, SIRT2, TIMP2, KCNQ4, PRF1, CHRNE, CYP11B2, WAPL, RAMP1, SERPINE1, FEN1, CCNT1, MYOZ2, DIABLO, ERBB3, MAPK9, PKD1P6, MME, ADK, HDAC2,
TRIM54, PDGFB, STXBP3, BMPR1A, CLEC2A, CYBB, MAP2K7, ITGA7, RETN, GDF6, SIRT6, PPP3CC, AMD1, EIF4E, ELP1, KCNN3, FLT1, CDK5, PPP2CB, FLNC, NRAP, PLCB1, KLF2, CD4, EGLN3,
PRKN, PPP5C, BGLAP, GOT1, PPEF1, CACNA2D1, PNPLA2, OLR1, AMPD1, BLVRA, FST, AHNAK2, VGLL4, IGFBP5, GLP1R, HSPB6, VAMP3, IL33, RING1, ACTN4, KLF15, BBC3, MARCKS, RRAD, CKMT2,
JAK1, KCNB2, FNDC1, RPE65, SNTA1, HDAC7, AVP, AKIP1, RAE1, ORAI1, DLL1, ERN1, VASP, SIRT7, PKN1, PPP6C, PRDX3, FERMT2, HAX1, ARRB1, THBS4, TIMP3, GCG, DHRS7C, IKBKB,
ACAN, VEGFB, SIRT4, PPP1CC, PTPN12, ADORA3, ZP3, INSC, RAPGEF4, SMAD3, MIR21, TPI1, THRA, DUOX2, ATP1B1, COL10A1, PLA2G6, DUOX1, TMEM182, AGTRAP, PTPRD, MPO, JARID2, KCNN2, NFE2L2,
TNFRSF1B, GPD1L, MRTFA, CLCA4, S1PR2, FGF21, NBPF10, TSC2, TPM3, PRKCA, HES2, HSPE1, S1PR3, OBSL1, CDH5, CD68, CREM, LAMB2, CLCA1, SLC8A2, SGK1, LIFR, DSG1, MYBPH, KCNA6,
F2R, AR, FGF5, TNFRSF12A, WNT3A, PAM, CCND3, FBXO25, HCN3, TAL1, IGF2R, CLCA2, CPT2, RPS6KA1, TFAP2A, PNKD, CRIP3, IL18, DSG3, PDYN, TRPC5, BIRC5, NPS, COX4I1, MDM2,
TMOD4, SLC3A2, MMP10, RFC2, SRSF2, VIP, TBX2, DCN, P2RX1, CHAT, TNFRSF1A, TCF3, TTR, CNTF, FGF16, JUND, EDN3, XPO1, MAPK11, PTCH1, CHKB, ATP2A3, ZYX, NTF4, RHEB,
HSPBP1, AK1, TBK1, P2RY2, SAR1A, PPP4C, CTNNB1, IL1A, LRRC39, ID1, IL10, XBP1, ST8SIA2, SOX6, SIRT5, UBTF, BNIP3L, RHOD, CCNA2, SLC38A2, LMNB1, NGFR, JPH1, SLC25A4, TCF21,
TRPV2, SIK1, AGER, FGD1, LNPEP, MYMK, FADD, RPTOR, CKB, IRX5, ATP2B4, MYH3, TNS1, GPIHBP1, STXBP4, S1PR1, NFATC2, FNDC5, POPDC3, EIF2S1, ATF2, SKI, MMUT, CCNDBP1, NAMPT,
DERL3, BDNF, THRB, PITX2, RO60, RAB10, EZR, FHL1, PRDX5, RANGRF, EDNRB, WDR26, ANG, E2F1, MYC, CIB1, TAB1, CALB2, RGS16, F8, RAP2B, FUT4, RAB1B, FBXL22, MIR133B,
MEOX2, RBM24, RPL22, MYH4, AOC2, OSTN, LRPAP1, ARF3, APPL1, MAP2, IGFBP3, XIRP1, LMCD1, AKR1B1, RACK1, SNN, LAMA2, TNXB, TNXA, ESRRA, SCN3B, P2RY6, SREBF1, ATF4, IGLV2-8,
NR0B1, EPO, GABARAPL1, HMX1, ESR2, HSD17B6, INVS, SOX17, CCN4, CCK, CCDC9B, BAD, CANX, TFEB, AMPD3, FKRP, HDAC3, CTNNA1, MAOA, DEXI, BTK, SLC6A7, PGC, DHPS, FOSB,
MYLK3, AGRN, CTSS, GYG1, MMP14, BIRC3, PNP, MTM1, TH, LGALS3, ENO1, SLMAP, ABCC9, PTK2B, FGF11, HSP90B1, RPS6KA2, RBM4, COL6A1, YARS2, BFSP2, MYOZ3, SORBS2, HSPB8, SCN2A,
CRH, S100B, BGN, HOXC6, CASP2, VDAC1, TXN2, FYN, M6PR, ZFP14, UBE2N, DPP6, SDC4, SMTN, COL15A1, OSTC, SUV39H1, PDLIM3, LIPE, BIRC2, UCP1, RAB4A, FOSL1, SLC6A3, RASD1,
FOXK1, GPX3, DTNB, AXIN2, AGTR2, IL11, UNC45B, TEAD1, HSPA5, RNF31, OSM, SDC2, PTOV1, MYH9, AADAT, H2AC20, TXNRD2, H2AC18, H2AC19, PDGFRA, ZNF667, CCNB1, TRPM5, ATP6AP2, HMGCS1,
TERT, PKD2, RNF13, DUSP6, POLDIP3, COPRS, SIMC1, SLC25A16, KCNQ2, GSS, TXNL1, FMN1, F3, STX1A, LPCAT3, ROCK2, GCH1, KCNK3, COX5B, MARK3, UBE2D2, SLC18A3, MSRA, HMGCS2, UBE2H,
MMP11, TOMM20, ADSS2, BANF1, BAG3, SLC16A1, NDUFA1, HNF4A, PMP2, PVALB, LSM5, USP5, NR4A1, SLC29A1, SMPD2, LCMT1, ITGB1, CNTN3, ERF, UTS2R, KLK1, RBMS1, CPT1A, E2F4, PROKR1,
PLA2G4A, CTNND1, SPPL2C, PTGER4, NSF, RCAN2, DENND4C, PHLPP2, CDA, JDP2, LAX1, CDKN1B, ANGPTL4, SHH, PTHLH, SEBOX, HJV, MYOF, ADAM12, SNTB2, CSK, HMGA2, DYRK1A, DCK, SHOX2,
COL3A1, WNT2, CTH, ADAM17, PLCG1, TFB2M, ATF3, TFRC, NPTXR, UROS, RALA, NOL3, CELF1, NID1, REL, WT1, PKP4, CISH, KCNAB2, TRIM21, C1QTNF6, SCN10A, MLN, USP19, SIRPA,
CHRM3, HLA-B, TPO, CFB, PPP1R12C, MLNR, FOXP2, PTGES, IGLV1-50, NQO1, CTNS, C1QTNF9, GNE, PRDM16, SPTBN1, POLL, TUBB, MAP2K6, KCNG1, G6PC1, CARTPT, HTRA2, BAG1, IRX1, IL18BP,
TCF4, ANXA2, LIMS2, KCTD6, RCC2, RHOQ, CAMK2D, DIPK2A, PSMB7, THRSP, EZH2, LIMS3, FSTL3, LUZP6, ACOT1, YWHAH, SELENBP1, NPTX2, SMARCA4

Set: vascular bundle
A strand of primary conductive plant tissue consisting essentially of xylem and phloem. (BRENDA Tissue and Enzyme Source Ontology, BTO_0001429)
